PMC6353161-pone.0210751.s002.xlsx-AR-Name AR
Homo sapiens, Enrichr library Rummagene transcription factors

Study: PMC6353161
Set type: gene sets mined from supplementary tables of open-access papers
Resource: https://rummagene.com/

Genes (57):
FAM228A, FKBP1B, GAD1, LRPPRC, UBXN2A, ANAPC7, ANKMY2, SF3B6, WDCP, TBX4, CCDC63, INTS2, TBX2, UBR3, PREPL, PPM1B, AGR3, ABCG5, IGFBP1, OMA1, FAM216A, VPS29, GINS2, GPN3, ATAD2B,
METTL5, PPTC7, SOSTDC1, ASNS, ITSN2, CBLB, BARD1, ARPC3, INTU, VWC2L, MYO3B, TSPAN13, IRF8, MYL2, TCTN1, EMC8, SLC3A1, COX4I1, HVCN1, TAC1, ERICH2, DYNC2LI1, PFN4, MFSD2B, GSE1,
ABCG8, BZW2, ADCY1, AGR2, ALCAM, RAD9B, PPP1CC
